MEF2C (myocyte enhancer factor 2C)
Homo sapiens, ChEA3 tissue library, osteoblast

Content: genes co-expressed with the factor in samples of this tissue

Co-expressed genes (300):
ARSJ, NRXN3, CCDC43, DYRK2, ENPP7P4, DDAH1, CCNYL1, TAFA5, GOLGA4, ETV6, KIT, PDE3A, STK32B, GRPR, TAF2, PRKAR2A, CDR1, AMMECR1, LASP1, EPPK1, CALM1, SH3RF1, HHIP, TP53BP2, CH17-296N19.1,
C3orf70, GJA4, PSME4, EPS8, SLC12A6, RASGRP1, SRP54, MYO1B, SLC30A3, ITGB1BP2, KIF5B, POLR1F, SACS, DLC1, LYVE1, SHLD2, KRT18P51, AAK1, SEC23A, PLPPR4, ENAH, TRPC6, CGREF1, HMGN1P13, LIG3,
SLCO1C1, PTPRJ, JAG1, ARCN1, SMC6, ACTA2, TPM4, MTMR2, GCNT4, CTNND1, YWHAH, STK39, PRR14L, NIN, TRPC4, ARHGAP24, KCTD20, ADGRL3, SLC35B4, CCDC81, ZBTB18, SOAT1, HEYL, CRACR2A, SHOC2,
ZNF699, KCNMB1, CAVIN1, USP47, ENTPD7, ACTR3, MYH9, ACAN, MAPK6, CD93, RP11-95M15.2, ZNF644, ATP11C, LARP1B, SMURF1, CDC42SE2, SLC12A2, SLMAP, OPA1, MBNL1, BZW1P2, SHC4, FGD4, ZNF469, FAM27E3,
STYX, TLN1, PTBP3, CD2AP, PUM3, UBE2J1, CFL2, ATXN1, PDLIM5, GPR75, MED14, PURB, JADE3, NOTCH3, BLZF2P, THSD7B, PGAM1P5, BBOF1, SEL1L2, DNM1L, PHF20, FERMT2, SLC10A7, TAF5L, TRAF6,
WSB2, LMTK2, LARP4, RSPRY1, ZNF518B, ATP7B, HSPA8P4, TMEM106A, ZBTB24, ENPEP, MYO5A, UBR1, LSM12P1, PLS3, TMTC3, MYOCD, NCOR1, MYOF, CUL5, LPP, CBL, SEC23IP, KIF13A, UGGT1, B3GLCT,
ENDOD1, NEXN, LIMD1, ITPR2, SRPK2, B3GALT2, LCOR, NAA15, ACSL4, CNTNAP3, MYO1C, TBC1D1, ARHGAP42, NLN, TPPP3, TNPO3, AFF4, PBRM1, FOXN2, CPNE8, WDFY1, MYH11, TRIM24, NTN4, AL109923.1,
ANKRD26P1, PLCB1, MFAP3L, TATDN2P2, BCLAF1, LGMN, ZNF69, NOCT, RSU1, UBE3C, PPP3CC, DGKH, NPAS4, CAMSAP1, SPAG9, AGK, CCSER2, NUDT11, HDLBP, LIN7A, AP3B1, SGTB, ARMCX5, MTCL2, CUL1,
CDIN1, KCTD10, AP1G1, CCDC6, RP11-748H22.1, RIT1, ZMYM4, WAPL, CCDC88A, CCNJ, SASH1, TDG, PCYT1A, ZNF355P, TYW1, PRRC2C, KPNA4, GRK3, TRIP11, GPR183, ATP13A3, LDB3, CHML, ZBED4, OSTF1,
IL17B, TENT4B, CAV2, RIPK4, NAA25, TMX2P1, DNMT3B, TRIM5, RP11-119D9.4, CDK12, SLAIN2, RNF111, PPM1L, NACC2, SEC31A, PPP1R12A, CDYL2, OSBPL9, PRKG1, SEC24A, ROCK1, SRP9P1, BTBD7, POLR3B, ZNF532,
SMIM10L2B, UBR3, TLK2, PPP6R3, TOP2B, TET2, CHRM3, TMTC2, ZNF587B, ANKRD27, DIP2C, E2F3, INHBA, NUFIP2, EIF2AK4, SECISBP2L, IQGAP1, PLEKHB2, PANK3, XPR1, FAM3C2P, PUS7, SLC24A3, RPS6KC1, HAPLN3,
EXOC5, PPIP5K2, SPTLC2, ANKRD17, DSP, RBAK, PHTF2, XK, ZNF217, CDC73, ZNF275, SNTB1, POPDC1, C5orf24, CHSY3, LRRC7, EXT1, ATP2B2, PLEKHF2, RINT1, AC093724.2, ACTN1, LARP4B, CRYAB, GDPD2
